# EIF3H HepG2

Organism: Homo sapiens
Source: ENCODE eCLIP, as collected in the RBP Gene Set Collection v1.0
Content: genes whose RNA carries reproducible eCLIP peaks of the protein in the named cell line

Bound RNAs (628):
ABCA1 ABCA2 ABCC1 ABCC2 ABCC6 ACACA ACAD11 ACAP3 ACIN1 ADAR ADCY9 ADGRG6 ADNP2 AFDN AFG2A AFTPH AGRN AHCYL1 AHNAK AKAP1 AKAP13 AKAP17A ALB ALMS1 ALPK2
AMBP AMBRA1 AMMECR1L AMPD2 ANKHD1 ANKHD1-EIF4EBP3 ANKRD17 ANKRD18A ANKRD20A5P ANKRD52 ANKS1A APOB ARAP1 ARFGAP1 ARHGAP35 ARHGEF10L ARHGEF16 ARHGEF17 ARHGEF40 ARID1A ARID1B ARPC4-TTLL3 ASXL1 ATM ATP11A
ATP7B ATP8B2 ATRN ATXN2 ATXN2L ATXN7L3 BCL6 BIRC6 BLTP1 BLTP2 BOD1L1 BPTF BRD2 BRPF3 BSN BTAF1 C1QBP C2orf42 CABIN1 CAD CASC3 CBX2 CCDC57 CCDC93 CCNL2
CD2AP CDC42BPA CDC42BPB CDK12 CELSR2 CELSR3 CEP152 CEP192 CEP72 CES2 CFB CFLAR CHD2 CHD4 CHD6 CHD7 CHD8 CHD9 CHDH CHRD CHST15 CHTOP CIC CLIC1 CLTC
CNNM2 CNOT1 CNOT12 COL18A1 COL27A1 COL9A2 COL9A3 COX11 CPNE1 CREBBP CREBZF CRIM1 CS CSNK1A1 CSNK1D CSNK1G2 CTNND1 CUL7 CUL9 DCAF5 DDHD1 DDX17 DDX3Y DDX42 DDX5
DEF8 DGKD DHX15 DHX33 DHX34 DICER1 DIP2A DIS3L2 DLG1 DLG5 DMWD DNAAF9 DNAJC11 DOCK1 DOCK5 DOCK7 DOT1L DSG2 DSP DST DUSP9 DVL3 DYNC1H1 DYNC1LI2 ECPAS
EED EHBP1 ELP1 EML4 EML6 ENC1 ENTPD5 ENTPD6 EP300 EPS8L2 ERBB3 ERC1 EXOC6B EXOC7 F5 FAM120B FARP1 FASN FAT1 FBRS FBXL19 FBXL19-AS1 FBXO31 FBXO41 FGA
FGFR3 FKBP10 FLNA FLNB FN1 FNDC3B FRAS1 FREM1 FRY FUS GASK1B GCN1 GDPD5 GFOD3P GGA1 GGA3 GIGYF1 GLYCTK GOLGA8A GOLGA8B GOLM2 GOPC GPAM GPC3 GPC6
GPT2 GREB1 GTF3C1 GUSBP1 GUSBP18 HCFC1 HDAC6 HECTD1 HECTD4 HELZ HELZ2 HERC1 HERC2 HMGCS1 HMGXB3 HNF1A HNRNPU HOMER1 HS1BP3 HS2ST1 HSP90AA1 HSP90B1 HSPG2 HTT HUWE1
IARS1 IGDCC3 IGF1R IGF2R IGSF1 IL17RB ILF3 ILRUN INPPL1 INSR IQSEC1 IRS1 IST1 ITGB5 ITPR2 JAG1 JRK JUND KANK1 KANSL1 KANSL3 KAT2A KCTD15 KDM3B KDM4C
KDM5C KDM5D KIAA1671 KIDINS220 KIZ KLC1 KMT2A KMT2C KMT2D KNTC1 KYAT1 LAMA5 LAMB1 LAMTOR5-AS1 LAPTM4A LARP1 LENG8 LGR5 LINC02878 LRBA LRP1 LSS LUC7L3 LZTR1 MACF1
MAFK MAGED1 MAGI1 MALRD1 MAN1A1 MAN2A2 MANF MAP4K4 MAPK14 MAPK8IP3 MARF1 MARK4 MBNL2 MBTPS1 MC1R MCF2L MCM3AP MDN1 MED13 MLLT10 MLLT6 MLXIP MLXIPL MON2 MOV10
MPRIP MRPS25 MSH2 MTG1 MTMR4 MTOR MTSS2 MTUS1 MVD MYBBP1A MYCBP2 MYH9 MYO18A MYO9B MYRF NAA40 NBAS NBEA NCAPD2 NCOA3 NCOR1 NDRG1 NDST1 NEK9 NF1
NFATC2IP NFATC3 NFE2L1 NFRKB NHSL1 NINL NISCH NKTR NLGN2 NOTUM NPHP3-ACAD11 NPLOC4 NRDC NSD2 NSMF NUMA1 NUP210 OBSL1 OGT OXER1 P2RY11 PAN2 PASK PATJ PAWR
PCBP1 PCED1A PCGF3 PCM1 PCYT2 PDE3B PDPK1 PDPR PDXDC2P PDXDC2P-NPIPB14P PDXK PEG10 PEG3 PFAS PGGHG PHF14 PHF3 PHKA2 PHLPP1 PHRF1 PI4KA PICALM PILRA PILRB PITPNM2
PKD1 PKD1P2 PKD1P4 PKD1P5 PLCB1 PLCG1 PLEC PLEKHA7 PLEKHB2 PLEKHM1P1 PLEKHO2 PLOD2 PLXNA1 PLXNB1 PMM2 POGZ POTEE POTEF PPAN-P2RY11 PPP1R37 PPP1R9A PPRC1 PRAG1 PRICKLE4 PRKDC
PRORP PRRC2A PRRC2B PRRC2C PSME4 PTCHD4 PTK7 PTPRH PTPRM PTPRN2 PTPRS PUM1 PUM2 PVT1 QKI QSER1 QSOX2 RAB11FIP3 RAB17 RAI1 RALGAPA1 RALGAPA2 RALGAPB RAP1GAP2 RAPGEF6
RBM12 RBM15 RBM26 RBM39 RBM5 RBM6 RELN REV3L RFX7 RGS12 RHOB RHOT2 RIF1 RNF213 RNF216 RNF31 RNF43 RNF44 ROBO1 ROCK2 RPTOR RTKN RUSF1 SAMD4A SAT1
SCARNA10 SCN1A SCN9A SDC1 SDC2 SDHAP1 SEC16A SEC31A SELENOP SEMA4C SEMA7A SENP6 SEPTIN9 SERPINF2 SETD1B SETD5 SETX SF3B1 SFPQ SGSM2 SH3D19 SH3PXD2A SHANK3 SHB SHPK
SIN3B SIPA1L3 SLC12A7 SLC13A5 SLC17A9 SLC1A5 SLC22A23 SLC23A2 SLC2A9 SLC35E2B SLC38A10 SLC38A2 SLC7A5P2 SLMAP SMG1 SMG1P1 SMG5 SMG6 SND1 SNHG14 SNORD3B-1 SNRNP200 SNX18P3 SOBP SON
SORL1 SPATA13 SPEN SPG7 SPHK1 SPOUT1 SPTBN1 SRCAP SRRM2 SRSF11 STAG3L5P-PVRIG2P-PILRB STARD7 STARD9 STK36 STX16 STX16-NPEPL1 SUGP2 SUN1 SUPT5H SYNJ2 SZT2 TACC2 TAF1C TANGO6 TARBP1
TASOR2 TATDN2 TBC1D4 TBCD TBX3 TCF20 TET3 THADA THOC2 THUMPD3-AS1 TIA1 TICRR TIMELESS TJP2 TLE1 TLE3 TMEM181 TMEM63A TMEM94 TNFRSF10B TNPO2 TNRC18 TNRC6A TNRC6B TNRC6C
TNS1 TNS3 TOGARAM1 TPCN1 TRIM28 TRIM44 TRIM71 TRIO TRO TRPC4AP TRRAP TSC1 TSC22D2 TTC28 TTC3 TTI1 TTLL3 TTLL4 TTYH3 TUBGCP6 TULP4 TUT4 TYK2 UBE2G2 UBP1
UBR4 UBR5 UNK URGCP URGCP-MRPS24 USP24 USP34 USP9X UTRN VCPIP1 VEGFA VPS13A VPS13B VPS13C VPS13D VPS53 VWCE WDFY3 WDR5 WDR6 WDR81 WNK1 WNK2 WWC2 XPO6
YIPF4 YLPM1 ZBED4 ZBED6 ZBTB4 ZBTB40 ZC3H11A ZC3H7B ZFC3H1 ZFHX3 ZIM2 ZKSCAN1 ZMYM2 ZMYND8 ZNF142 ZNF316 ZNF318 ZNF445 ZNF460 ZNF512B ZNF516 ZNF518A ZNF550 ZNF609 ZNF638
ZNF707 ZSWIM8 ZZEF1
